Organism: Homo sapiens
Source: Enrichr library Rummagene transcription factors
Set type: gene sets mined from supplementary tables of open-access papers
Resource: https://rummagene.com/

Genes (508):
AARSD1, ABCA7, ACAP2, ACY1, ADAT2, ADD1, ADH5, ADSL, AFAP1, AHCY, AK4, AK4P3, ALG5, ALOXE3, AMHR2, ANKRD13B, APEX1, APH1B, APLP2, ARHGAP11A, ARHGEF3, ARID5A, ARMC6, ARSI, ATAD3A,
ATAD3B, ATAD3C, AURKB, B2M, BAG2, BANF1, BCAP29, BCAR1, BIRC3, BLM, BMP2K, BOD1, BOD1L2, BOP1, BRI3BP, BUB1, BUB1B, BUB1B-PAK6, BZW2, C1QBP, CACYBP, CAD, CALHM2, CASP12, CCDC116,
CCDC137, CCND2, CCNE1, CCR2, CCT2, CCT4, CCT5, CCT7, CD52, CD74, CDC123, CDC20, CDCA8, CDKL2, CDT1, CELF2, CENPP, CFLAR, CHCHD4, CHEK1, CHPF2, CKS2, CLNS1A, CLPP, CLU,
CNN2, COL14A1, CORO1A, COTL1, CPNE7, CRLF2, CTH, CYGB, CYP1B1, CYP26B1, DAP3, DAPK2, DBP, DCTPP1, DDR2, DDX39A, DDX51, DEPDC1B, DHPS, DHRS13, DIS3, DKC1, DLGAP4, DLL1, DNA2,
DNMT3B, DOHH, DOK2, DPH1, DPH2, DPH5, DPY30, DUS1L, DUSP12, EBNA1BP2, ECE2, EEF1B2, EEF1D, EEF1E1, EIF1AD, EIF1AX, EIF1AY, EIF2B1, EIF2S1, EIF3D, EIF3G, EIF3M, ELAC2, EPAS1, ERH,
ESCO2, ESYT1, EXO1, EXOSC1, EXOSC2, EXOSC5, FABP5, FABP5P3, FAM185A, FAM43A, FANCL, FARSA, FAS, FASTKD5, FBL, FCGRT, FGFRL1, FKBP3, FOXO1, FPGS, FRYL, FSTL1, G3BP1, GABRA4, GADD45B,
GADD45GIP1, GALNT11, GAR1, GART, GAS6, GCAT, GEMIN5, GINS1, GLRX3, GLRX5, GLS2, GNL3, GPATCH4, GPHRA, GPHRB, GPN3, GRWD1, GSN, GSTCD, GTF2H4, GTF3A, GTSE1, GUK1, H6PD, HAUS1,
HEATR3, HELLS, HINT1, HLA-DMA, HLA-DQB1, HLA-DQB2, HNRNPA1, HNRNPA1L2, HNRNPA1L3, HOXB2, HSD17B10, HSPE1, HTRA2, HUS1, ICAM1, ICOSLG, IFNGR1, IFRD2, IGSF10, IL1R1, IL4R, IL6ST, IMPA2, IMPDH2, INPP5A,
IPO5, IRF1, ISY1, ISY1-RAB43, ISYNA1, ITM2B, ITPR2, JAK2, KARS1, KAT2A, KCNN2, KIF20A, KLF2, L2HGDH, LAMA3, LAMB3, LAP3, LATS2, LDHA, LETM2, LGALS3BP, LGI2, LSM4, LSM7, LTB,
LYAR, MAK16, MAML2, MAOA, MAP1LC3A, MCM10, MCM5, MCM8, METTL16, MFAP2, MFGE8, MGRN1, MIS18BP1, MIX23, MMRN2, MND1, MRPL11, MRPL12, MRPL13, MRPL28, MRPL3, MRPL30, MRPL32, MRPL34, MRPL35,
MRPL36, MRPL40, MRPL50, MRPL9, MRPS10, MRPS22, MRPS23, MRPS25, MRPS26, MRPS30, MRPS5, MRPS7, MRTO4, MSRB3, MT1X, MT2A, MTHFD1, MXD1, MYBL2, MYL9, NAA10, NAF1, NAP1L1, NBEAL1, NCAPG,
NCAPG2, NFKB1, NFKB2, NFKBIE, NIF3L1, NIP7, NLE1, NMD3, NME1, NME1-NME2, NME2, NME2P1, NME4, NMI, NMNAT3, NMRAL1, NOB1, NOC3L, NOC4L, NOD1, NOL11, NOP58, NPHP4, NPM3, NPR2,
NRBP1, NSUN5, NSUN5P2, NT5DC2, NUCLEOLIN, NUDCD2, NUDT19, NUDT21, NUFIP1, NUP133, NUP85, NUPR1, NUTF2, OLFM1, PA2G4, PAK6, PALMD, PAOX, PAQR4, PARM1, PARP11, PARP4, PBK, PBXIP1, PCDHB5,
PCGF6, PDCD2L, PDSS1, PELP1, PFAS, PHB2, PHF5A, PHGDH, PITPNM1, PITRM1, PLA1A, PLA2G12A, PLD6, PLEKHG2, PLK1, PNO1, POLE2, POLR1B, POLR1F, POLR2E, POLR2F, POLR2H, POLR2J, POLR2J2, POLR2J3,
POLR3K, POP1, PPAN, PPAN-P2RY11, PPAT, PPIF, PPIL1, PRELID2, PRIM1, PRIM2, PRKD2, PRKX, PRKY, PRMT7, PRPF31, PSMB9, PSMG1, PSMG2, PTGES3L-AARSD1, PUS10, PUS7L, PWP1, PWP2, QTRT1, RAB19,
RABGGTB, RAD51AP1, RASSF2, RCC1, RCOR2, RCSD1, RECK, RELB, RFC4, RFTN2, RGL1, RNMT, RPA1, RPF2, RPL13, RPL13A, RPL22L1, RPL23, RPL27A, RPL29, RPL3, RPL37, RPL8, RPP38, RPS13,
RPS17, RPS2, RPS26, RPS26P11, RPS6KL1, RRM2, RRP15, RRP9, RUVBL1, RUVBL2, SCARA5, SDAD1, SDF2L1, SELPLG, SEPHS2, SFXN2, SH3TC1, SHMT2, SIX2, SKP2, SLAMF9, SLC12A8, SLC19A1, SLC29A2, SLC44A2,
SLC7A1, SLC7A7, SLC9A1, SLCO3A1, SMPD1, SMPDL3B, SMYD2, SMYD5, SNRNP25, SNRNP40, SNRPA1, SNX20, SPAG4, SPC25, SRD5A1, SSPN, SSRP1, STK10, STOM, STOML1, STX7, SUV39H2, SYDE1, SYNM, TAPBP,
TARS2, TCP1, TDRD7, TELO2, TGFBR2, THOP1, THYN1, TIFA, TIMM10, TIMM8A, TIMM9, TLR1, TMEM127, TMEM50B, TMEM97, TMSB4X, TNFSF12, TNFSF12-TNFSF13, TOP1MT, TRAFD1, TRAPPC5, TRIL, TRIP13, TRMT11, TRMT61A,
TRUB1, TSEN54, TSFM, TST, TTF2, TUBE1, UBE2C, UBE2S, UBE2T, UCHL3, UCK2, UNG, UTP15, VWF, WDR13, WDR18, WDR3, WDR47, WDR55, WDR74, WDR75, WDR77, XRCC6, XYLB, YARS2,
ZBTB4, ZCCHC10, ZFPM1, ZMYND15, ZNF566, ZNF770, ZNF786, ZWILCH

Gene set: PMC9237085-41467 2022 31238 MOESM4 ESM.xlsx-Table 4 MYC BC signature-HGNC Symbol MYC
Study: PMC9237085
